# TRYPTAMINE

Organism: Homo sapiens
Source: Harmonizome dataset DGIdb Drug Targets 2026
Set type: drug
Association: protein-drug associations by data aggregation and curation
Measurement: association by data aggregation

An aminoalkylindole consisting of indole having a 2-aminoethyl group at the 3-position. (Chemical Entities of Biological Interest Ontology, CHEBI_16765)

Genes (11):
- HTR1F (5-hydroxytryptamine receptor 1F)
- MAOA (monoamine oxidase A)
- HTR1E (5-hydroxytryptamine receptor 1E)
- HTR7 (5-hydroxytryptamine receptor 7)
- NFKB1 (nuclear factor kappa B subunit 1)
- HTR1D (5-hydroxytryptamine receptor 1D)
- HTR1B (5-hydroxytryptamine receptor 1B)
- HTR2A (5-hydroxytryptamine receptor 2A)
- HTR2B (5-hydroxytryptamine receptor 2B)
- HTR2C (5-hydroxytryptamine receptor 2C)
- CYP1A2 (cytochrome P450 family 1 subfamily A member 2)

Link: https://dgidb.org/results?searchType=drug&searchTerms=TRYPTAMINE
